ABCC6 (Homo sapiens): relations recorded in curated interaction databases

ABCC6 interacts with A1BG (BioGRID) [PMID 21988832]; A2M (BioGRID) [PMID 29704455]; ADNP (BioGRID) [PMID 29704455]; AK2 (BioGRID) [PMID 21988832]; AKR1A1 (BioGRID) [PMID 29704455]; ALDH1A1 (BioGRID) [PMID 29704455]; ALDH1B1 (BioGRID) [PMID 29704455]; BMI1 (IntAct) [PMID 34316702]; CALR (BioGRID) [PMID 29704455]; CLTC (BioGRID) [PMID 29704455]; COPA (BioGRID) [PMID 29704455]; COPB1 (BioGRID) [PMID 29704455]; COPS6 (BioGRID) [PMID 29704455]; CRYL1 (BioGRID) [PMID 21988832]; EIF2S1 (BioGRID) [PMID 29704455]; EPRS1 (BioGRID) [PMID 29704455]; EXOSC8 (BioGRID) [PMID 29704455]; EZR (BioGRID) [PMID 29704455]; FURIN (BioGRID) [PMID 21988832]; GALE (BioGRID) [PMID 29704455]; GCN1 (BioGRID) [PMID 29704455]; GDI2 (BioGRID) [PMID 29704455]; GFPT1 (BioGRID) [PMID 29704455]; HADHA (BioGRID) [PMID 29704455]; HNF4A (BIND) [PMID 14988562].
ABCC6 interacts with HSD17B4 (BioGRID) [PMID 29704455]; HSPA5 (BioGRID) [PMID 29704455]; IPO5 (BioGRID) [PMID 29704455]; MGST1 (BioGRID) [PMID 29704455]; MYDGF (BioGRID) [PMID 29704455]; NR3C1 (BioGRID) [PMID 31182584]; NR4A1 (BioGRID) [PMID 21988832]; P4HB (BioGRID) [PMID 29704455]; PGK1 (BioGRID) [PMID 29704455]; PHGDH (BioGRID) [PMID 29704455]; PPP2CB (BioGRID) [PMID 29704455]; PRDX2 (BioGRID) [PMID 29704455]; PSAT1 (BioGRID) [PMID 29704455]; PSMD1 (BioGRID) [PMID 29704455]; PTGR1 (BioGRID) [PMID 29704455]; QNG1 (BioGRID) [PMID 29704455]; ROCK2 (BioGRID) [PMID 29704455]; RPL27A (BioGRID) [PMID 29704455]; RPL6 (BioGRID) [PMID 29704455]; RPLP0 (BioGRID) [PMID 29704455]; RPS15A (BioGRID) [PMID 29704455]; RPS28 (BioGRID) [PMID 29704455]; SEC31A (BioGRID) [PMID 29704455]; SLC25A22 (BioGRID) [PMID 29704455]; SNRPD2 (BioGRID) [PMID 29704455].
ABCC6 interacts with SNRPD3 (BioGRID) [PMID 29704455]; SUCLG1 (BioGRID) [PMID 29704455]; UBE2N (BioGRID) [PMID 29704455]; UGGT1 (BioGRID) [PMID 29704455]; VCL (BIND) [PMID 15163412].